Transcription factor: NKX6-3 (NK6 homeobox 3)
Species: Homo sapiens
Database: ChEA3 tissue library, heart
Content: genes co-expressed with the factor in samples of this tissue

Co-expressed genes (300):
RP11-297K7.1, FXYD6P2, RP11-34H11.3, RAB5CP2, SPACA4, AF228730.13, RP11-702C7.1, MTCO3P19, RP11-512N21.1, MTCO1P8, CTD-3107M8.2, RBM22P13, MTCO3P45, LIPM, IL13, RP5-1136G2.1, RPL39P6, SPTLC1P5, CTC-498M16.3, RP11-451O13.1, MKRN6P, RP11-447H19.2, MTND4LP1, RP11-684B2.3, MAJIN,
KB-288A10.17, MAGOH3P, RP11-341D18.6, AC005189.6, ADIPOR1P2, RP11-293K19.1, AC073264.6, RP11-392E22.3, RP3-432I18.1, DCAF8L1, CABYRP1, TMEM14DP, NKAIN1P1, RPL21P50, IGKV1OR9-1, POM121L8P, RBMXL2, XXBAC-BPG541D20.6, RPL21P136, RP11-47F1.1, RP11-463C8.5, IFITM5, KCTD10P1, RP5-1068B5.1, PRELID1P2,
RP11-621H8.2, RP11-126O22.3, ISCA1P6, RP3-419C19.2, SNRPCP16, ANKRD66, RP11-618K16.4, RP11-359M6.2, AKR1B1P1, RP11-62L10.1, AC010740.1, RPS17P14, UQCRHP1, RP11-170L3.7, RP11-959F10.6, RP11-224O19.4, AC012354.8, RP3-510O8.3, RP11-90P5.1, OC90, RP11-432M8.2, RP11-432M8.5, RP11-162O12.1, SLC15A5, RP11-803A13.1,
RP11-216M21.4, RP11-433P17.1, CYCSP35, HMGB3P32, OR6A2, PRELID2P1, ARIH2P1, SAGE4P, YY1P2, AHCYP4, AC009517.2, RP11-393N4.1, LSM3P2, NEUROD6, RP11-883G10.1, TSPY5P, RP11-1100L3.4, ZFYVE9P1, ANKRD20A10P, COX4I1P1, GOT1L1, AC097533.1, RP3-336K20__B.2, ZNF965P, MTND1P6,
NDUFA5P10, CH17-64J14.6, RP11-963H4.2, OR8B8, SPATA31E3P, AE000660.4, FAM197Y4, SPATA31D2P, GGTLC1, CTC-320C6.1, STRA8, CYP4F44P, ELK2AP, TSPY3, USP17L16P, OR10G8, CTD-2557P19.4, RP11-108B14.4, LY6G6F, IGKV2-40, RP11-151H2.1, PABPC1P8, DUX4L7, PRAMEF32P, RP11-472F14.4,
AC016831.6, AC007387.2, PPATP1, RPL36P4, RP11-700F16.2, XXBAC-BCX360G3.2, XXBAC-BPG554J19.2, RP5-1121H13.1, IGKV2D-40, RBM22P6, RP11-98L5.4, CACYBPP3, RP11-5A11.1, OR2M2, SSTR4, OR5F2P, DCLRE1CP1, FKBP4P7, UBE2DNL, AC130360.8, TRMT112P3, AC027124.2, DUX4L25, RP11-583F24.5, THUMPD1P1,
IGLV2-28, RP4-682E18.1, RP11-670E13.3, AC097713.5, FAM197Y8, RP11-817O13.1, FRMD8P1, ACTG1P13, NLRP4, RFPL4AP6, USP17L20, OR9R1P, DUX4L18, TMEM278, CEACAMP4, RPL23AP62, NDUFS5P5, CH17-128G5.1, IFNL4P1, KNCN, RP11-471N19.1, ANKRD30BP3, AC016831.5, FEM1AP3, LCE1B,
RP11-444B24.2, KRT28, RPL23AP40, MED15P7, OR7E111P, SMCO4P1, RP11-216M21.9, CENPUP1, RP11-10F11.3, AC103563.6, GAGE12H, IGKV2-10, OR10Z1, OR1D2, RARRES2P9, RP11-163O19.11, RP5-905H7.6, RPS3AP17, SPRR4, TSPY25P, ZNF734P, TAAR5, RAB28P1, RPL14P5, RPL17P37,
OR2T11, RBMY1F, RP11-554D14.5, RP11-548K12.7, AF003529.2, RP11-347H15.3, FRG2HP, RP11-415H23.4, LACRT, OR4G11P, BCRP5, NCR2, RPS3AP9, RP11-540B6.3, RP11-312J18.7, CYP11B2, RP11-876N24.1, GPR6, CTD-2299E8.1, KRTAP21-4P, RP11-159K7.1, USP17L8, VCY, VCY1B, USP8P1,
RP11-556I14.3, ZNF285CP, CDY1, BSPH1, RP11-184C23.4, OR52K1, RP11-59E19.3, RP4-635A23.3, ZNF705CP, RP11-736I10.2, CEACAMP3, RP5-1053E7.2, RP11-431K24.2, PABPC1P9, OR7M1P, TAS1R2, RP11-1180F24.3, AC084121.17, IGKV2D-18, RP11-357J22.1, VDAC2P1, RP11-561C5.7, RP11-314N2.2, TRIM51, RP4-673D20.4,
SPO11, SLC7A15P, SLC29A4P1, AC012493.1, RP11-174E22.2, HMGB1P36, OR2T12, IGLV1-41, PEX12P1, KRT25, CR769776.3, MS4A13, KRT77, KRTAP4-7, CTAGE12P, DSCR4, OR9A3P, RP11-483E23.2, IGHVIII-20-2, RP11-56L13.4, NPAP1P6, RP11-3K24.2, OR1G1, POM121L3P, RPL7L1P8,
MTND4P5, AC079248.1, RP11-307E17.9, PRAMEF11, BOLA2P3, CTD-2266L18.1, RP4-592A1.4, NYX, RPL12P48, OR1D4, MCCD1, MED15P5, KRTAP4-8, CST8, RP11-432M8.9, RP11-5P18.11, PRR30, CTB-47B8.4, CTC-459F4.7, C1QL1P1, CTD-2358C21.2, MSANTD2P1, RFPL4AP7, RP11-432M8.6, RP11-536C10.10
